Organism: Mus musculus
Source: Enrichr library Azimuth 2023
Set type: marker genes of a cell type
Resource: https://azimuth.hubmapconsortium.org/

Genes (9):
Edil3, Garnl3, Hs3st4, Kctd16, Khdrbs3, Nos1ap, Nrgn, Ppp3ca, Zfpm2

Gene list: Mouse Motor Cortex-cross-species cluster-Layer 6 Glutamatergic Neuron, Corticothalamic-Projecting 2
